# Collecting Duct And Ureteric Bud Cell Fetal Kidney Human

Organism: Homo sapiens
Source: Enrichr library CellMarker 2024
Set type: marker genes of a cell type
Resource: http://bio-bigdata.hrbmu.edu.cn/CellMarker/

Genes (9):
- KRT18 (keratin 18)
- AQP2 (aquaporin 2)
- CALB1 (calbindin 1)
- PHLDA2 (pleckstrin homology like domain family A member 2)
- CAPS (calcyphosine)
- GATA2 (GATA binding protein 2)
- RET (ret proto-oncogene)
- ELF5 (E74 like ETS transcription factor 5)
- KRT8 (keratin 8)
